# MCU complex subunits

Organism: Homo sapiens
Source: HGNC gene groups

The mitochondrial calcium uniporter channel exists as a channel composed of a total of 4 MCU subunits and up to 4 SMDT1 subunits. In some cases, the dominant-negative MCU paralog, MCUB, replaces MCU subunits within the complex. The channel is gated by dimers of MICU1/2 or, in some tissues, dimers of MICU1/3. The accessory subunit MCUR1 also binds to and regulates the channel. Two uniporter channels can dimerize, and the function of these dimers is regulated by interactions between the MICU2 subunit associated with each channel. References: PMID:34698550.

Members (7):
MICU2, MCUR1, SMDT1, MICU1, MCUB, MICU3, MCU

Identifier: HGNC group 3507
